Transcription factor: Med23 (mediator complex subunit 23)
Species: Mus musculus
Database: TFLink, small-scale evidence

Targets (3):
- Cd52 (CD52 antigen): inferred by curator [TRRUST]; PMID 29087512, 25054639
- Egr1 (early growth response 1): inferred by curator [TRRUST]; PMID 29087512, 25054639
- Egr2 (early growth response 2): inferred by curator [TRRUST]; PMID 29087512, 25054639
